microRNA set: C-C chemokine binding (GO:0019957)
Species: Mus musculus
Database: miEAA, GO Annotations indirect mature

microRNAs (4):
mmu-miR-150-5p, mmu-miR-29a-3p, mmu-miR-654-3p, mmu-miR-9-5p
